Organism: Rattus norvegicus
Source: Rat Genome Database disease ontology annotations
Evidence codes: ISO sequence orthology

Genes annotated directly (1):
- Mff (mitochondrial fission factor): ISO from OMIM; ISO from ClinVar PMID:25741868

Disease: encephalopathy due to defective mitochondrial and peroxisomal fission 2
A syndrome characterized by delayed psychomotor development, severe hypotonia with inability to walk, microcephaly, and abnormal signals in the basal ganglia that has material basis in homozygous or compound heterozygous mutation in the MFF gene on chromosome 2q36.
Identifier: DOID:0060994
Synonyms: EMPF2; Leigh-like basal ganglia disease-optic atrophy-peripheral neuropathy syndrome; MFF-RELATED CONDITION; MFF-related encephalopathy due to mitochondrial and peroxisomal fission defect
Parent terms: is a autosomal recessive disease; is a Encephalopathy due to Defective Mitochondrial and Peroxisomal Fission
